# GALNT17

Organism: Homo sapiens
Source: miEAA, miRTarBase mature

microRNAs (13):
hsa-miR-362-3p, hsa-miR-4269, hsa-miR-6727-3p, hsa-miR-5582-5p, hsa-miR-8485, hsa-miR-6500-3p, hsa-miR-329-3p, hsa-miR-6715b-5p, hsa-miR-6752-3p, hsa-miR-216b-3p, hsa-miR-603, hsa-miR-3620-3p, hsa-miR-4722-3p
